microRNA set: Muridae
Species: Rattus norvegicus
Database: miEAA, MirGeneDB node family precursor

microRNAs (13):
- rno-mir-298
- rno-mir-3068
- rno-mir-3072
- rno-mir-3075
- rno-mir-3099
- rno-mir-351-1
- rno-mir-351-2
- rno-mir-540
- rno-mir-666
- rno-mir-667
- rno-mir-673
- rno-mir-674
- rno-mir-879
